# PMC2742312-1479-7364-3-3-221-S3.PDF-327-CAMTA2 CAMTA2

Organism: Homo sapiens
Source: Enrichr library Rummagene transcription factors
Set type: gene sets mined from supplementary tables of open-access papers
Resource: https://rummagene.com/

Genes (19):
- ACADVL (acyl-CoA dehydrogenase very long chain)
- AIPL1 (AIP like 1 HSP90 co-chaperone)
- BCL6B (BCL6B transcription repressor)
- C1QBP (complement C1q binding protein)
- CAMTA2 (calmodulin binding transcription activator 2)
- DERL2 (derlin 2)
- DHX33 (DEAH-box helicase 33)
- INCA1 (inhibitor of CDK, cyclin A1 interacting protein 1)
- KIF1C (kinesin family member 1C)
- MED31 (mediator complex subunit 31)
- MIS12 (MIS12 kinetochore complex component)
- NLRP1 (NLR family pyrin domain containing 1)
- NUP88 (nucleoporin 88)
- RABEP1 (rabaptin, RAB GTPase binding effector protein 1)
- SCIMP (SLP adaptor and CSK interacting membrane protein)
- SLC16A11 (solute carrier family 16 member 11)
- TEKT1 (tektin 1)
- TXNDC17 (thioredoxin domain containing 17)
- XAF1 (XIAP associated factor 1)

Study: PMC2742312
